Organism: Homo sapiens
Source: miEAA, GO Annotations indirect mature

microRNAs (15):
- hsa-let-7c-5p
- hsa-miR-16-5p
- hsa-miR-190a-3p
- hsa-miR-30a-5p
- hsa-miR-329-3p
- hsa-miR-362-3p
- hsa-miR-3941
- hsa-miR-4719
- hsa-miR-4789-5p
- hsa-miR-5011-5p
- hsa-miR-5580-3p
- hsa-miR-603
- hsa-miR-6504-3p
- hsa-miR-8485
- hsa-miR-935

microRNA set: regulation of matrix metallopeptidase secretion (GO:1904464)
